# G-protein beta-subunit binding

Organism: Canis lupus familiaris
Source: Gene Ontology annotations
Aspect: molecular function
Evidence codes: IBA biological aspect of ancestor; IEA electronic annotation

Binding to a G-protein beta subunit.

Genes annotated directly (4):
- RASD1 (ras related dexamethasone induced 1): enables, IBA; IEA
- GNG13 (G protein subunit gamma 13): enables, IEA; IBA
- OPRM1 (opioid receptor mu 1): enables, IBA; IEA
- RASD2 (RASD family member 2): enables, IBA; IEA

Genes annotated directly: enables, IEA (15):
A0A8I3PWP4, A0A8I3QD34, A0A8I3RYN2, CCT5, F2R, F2RL1, GNG11, GNG14, GNG2, GNG3, GNG4, GNG8, GNGT1, GNGT2, LOC119877015

Identifier: GO:0031681
Synonyms: G-beta protein subunit binding
Parent terms: is a protein binding
